SAE1 (Homo sapiens): relations recorded in MSigDB transcription factor motif sets

SAE1 has its expression controlled by ARNT; MYB; MYC; NRF1; SREBF1.